Gene set: dorsal root ganglia
Species: Mus musculus
Database: Enrichr library Mouse Gene Atlas
Set type: genes expressed above or below average in a tissue or tissue sample
Resource: http://biogps.org/downloads/

Genes (539):
Cadm3, Emc9, Elovl7, Adam11, Kcna2, Cpne8, Usp31, Dpysl5, Ints6, Reep2, Htr3a, Fgf1, 1500004A13Rik, Tmem25, Eepd1, Septin6, Tom1l2, Armcx1, Tlx2, Klc1, Calhm4, Snupn, Zfp14, Agtpbp1, Rnf157,
Kifap3, Nwd2, Stmn3, Hoxd1, Myo9a, Cep164, Ptprt, Pmp22, Rab21, Syngr3, 9430082L08Rik, Lrrc49, Fgf12, Zdhhc2, 1600014C10Rik, Gng3, Tmem132e, Wbp4, Zdhhc15, Kctd8, Chadl, Skp1, Evi5, Calca, Nicn1,
Dusp15, Cdkl2, Trim67, Map1lc3b, Acot7, Lhfpl4, Rnf41, Zdhhc18, Kcnmb1, Mdfic2, Aopep, Egfl8, Tppp3, Ywhag, Kif21a, Kif1a, Fam184b, Tmem200a, Tmf1, Map1lc3a, Slc6a15, Map1b, Mapk11, Trim36, Elavl2,
Rtn4, Lifr, Ywhah, LOC100504626, Zfyve28, Sema3b, C530044C16Rik, Snx19, Abca8a, P2rx6, Ctnna2, Kcns3, Scg3, Tmem184c, Dctn2, Ttbk2, Kcnip3, Plxnc1, Zmynd11, Fkbp1b, Dctn5, Vamp4, Cacnb3, Trpc3, Dhcr24,
Tvp23a, Abca7, Plekha4, Magi1, Dok4, Map4, Arl16, Ccdc25, Tafa4, Limk1, Avil, Atad1, Cd99l2, Zfyve27, Gpr173, Map6, Iqsec2, Dctn4, Tubb4b, Cyp4x1, Gcnt2, 1700066M21Rik, Plekhd1, Ttl, Eml1,
Plbd2, Rab6b, Pou4f3, 2900056L01Rik, Plekha6, Uchl1, Necab3, Endod1, Clgn, A330068G13Rik, Mtmr6, Tlcd3b, Rgs10, Armh4, Vps4b, Azin2, Trpa1, Trarg1, Ppp1r2, Lrrn1, Pcyt1b, Snx21, Apc2, Cdc50a, 6330409D20Rik,
Ncoa7, Vezt, Fam43b, 1110032F04Rik, Elavl4, E130002L11Rik, Ccdc141, Pnma2, Scn7a, Gfra1, Ndfip2, Ccdc74a, Edil3, Snhg14, Ttll1, Diras1, S100b, Kank4, Lxn, Triqk, Mtmr9, Med9, Ubash3b, LOC100502649, Sh3glb2,
Cds2, A330043J11Rik, Rnf7, Cdk5, Flot2, L1cam, Kcnip4, F2rl2, N28178, Pafah1b1, Fgf13, Htr1d, Htr1f, Calcb, Spire2, Ccnc, Polr3g, Cacfd1, Nrn1l, Hecw1, Rgs4, Vps41, Ntrk3, Ank2, Slc17a6,
Tle1, Susd2, Flot1, Apbb3, Pcbp4, Entrep3, Scn9a, Camk2g, Aktip, Cnst, Rgs3, Nav1, Stac, Ttll7, Klhl5, Map1a, Cpne3, Frmd3, Atrnl1, Epdr1, Tln2, Htr3b, Fbxo31, Plpp2, Dst,
Sgpp2, Slc9a9, Kcnd1, Creld1, Ift122, Klf7, Cd59a, Magi3, Fig4, Fundc1, Dusp26, Cadps, Slc30a9, Kif3a, Kcnab2, Scn11a, Tubb3, Ctxn3, Clrn1, Dnaja1, Vapb, Mbnl2, Pou4f2, Hcn1, Pla2g3,
Mpz, Crppa, Gfra2, Gtpbp8, Dnm1l, Rufy3, Slc66a2, Ntrk1, Arhgap28, Chrna6, Sanbr, Asic3, Drp2, Ehd3, Ppp1r1c, Pmp2, Lnpk, Nipal3, Prokr1, Asap1, Spock2, Apba1, Map7d2, Sema4f, Kif1b,
4832406H04Rik, 9430021M05Rik, Gm12371, Abhd10, 2900041M22Rik, Gnb4, Fbxl2, Dpp6, Hcrtr1, Sbspon, Kif3c, Ankrd29, Chmp3, Utrn, Mrgpra3, Nek1, Asxl3, Gng2, Dctn3, Amigo1, Tmeff2, Kcns1, Tmem255a, Tmem79, Mapk3,
Ube2z, Prkcz, Slc36a1, Nacc2, Akap6, Tlx3, Shc2, Prx, Gpatch11, Rimkla, Stmn2, Cntnap2, Ralgapa1, A330084C13Rik, Mast1, 2900046B09Rik, Crbn, Bean1, Fsd1, Pitpnc1, Grik1, Prph, Gbx1, Arhgef11, Bcam,
Pcbp3, Ppp2r5b, Lgi4, P2rx3, Kctd16, Ccdc28a, Gmfb, Hmbox1, Ctif, BC059841, Jakmip1, Kif5b, Sh3bgrl2, Btbd2, Ret, Tubb2b, Ube2d2a, Rab4b, Piezo2, Cntn2, Kcnn1, Ppm1j, Pcdhac1, Fxyd2, Tbc1d19,
Gfod2, Rusc1, A330102I10Rik, D930028M14Rik, Tshz2, Fdft1, Ahnak2, Rgmb, Gnaq, Capn5, Dctn1, Micu3, Gna14, Vwa1, Ece2, Ap3s2, Fabp7, Colgalt2, Mapk8ip2, Sfrp5, Bcas3, Prokr2, 9530059O14Rik, Ube2a, Dgki,
Miga1, Faxc, Lix1, Cend1, Kcnd3, Shc4, Scrt2, Tafa2, Akt3, Reep1, Insm2, Fstl1, Ngfr, Rab2b, Eif1b, Acp3, Zc2hc1a, Akap12, Mtcl3, Cplx1, Fxyd7, Vstm5, Gdap1, Adcyap1, Chrnb2,
Kcnt1, Hspa12a, Parm1, Six4, Ldb2, Snx7, Bhlha9, Vwa7, Tpgs2, Ebf3, Rcan2, Rab39a, Rab11a, Dync1li1, Dync1i2, Ap1ar, Stoml1, Trpv1, Syt9, Il6st, Sncg, Osbpl3, Ebf1, Bphl, Pou4f1,
Rgs7bp, Reep5, Dnm3, Prune2, Tcerg1l, 5730409E04Rik, Depdc5, Rtn4rl1, Kif5c, Hey2, Ttc9, Praf2, Nacad, Atl1, Lrsam1, Ndp, Bicd1, Hmgcs1, Nrn1, Trnp1, Tuba1a, Secisbp2l, Scn10a, Mapre2, Lpar3,
Ptgdr, Hint3, Arhgap39, Kcna6, Ankrd46, Uba6, Rtkn, Fez1, Dffa, Asic2, Rab3gap2, Dhh, Irgq, Ankrd13d, Ccser2, Ophn1, Maneal, Chrna7, Sacs, Cacna1b, Tmem74, Trappc2, Isl2, Apod, Sult4a1,
Dync1h1, Dym, Capn10, Hcrtr2, Snrpb2, Dpysl3, Tac1, Tmem63c, Krt27, AI646023, Add2, Nefl, Chl1, Fbxo2, Tmx2, Pirt, Nefm, 2210411A11Rik, Sh3bp5l, Nefh, Grik4, Them4, Gsk3b, Dgkh, AF529169,
Cldn19, Nptx2, Actr1a, Otoa, Brap, Igsf3, Tmtc1, Ncmap, Cmpk1, Nrg1, Dynlt3, Clec2l, Kcna1, Ano3, Atg4b, Rbms3, Uhmk1, D130043K22Rik, Eif5a2, Dync1li2, Tusc2, Usp20, E430016F16Rik, Drgx, Hs3st2,
C78859, Epb41l3, Pygb, Syt11, 6720468P15Rik, Cpeb1, Dgkz, Zfp804a, Tspan17, Adam23, Mindy3, Gm13889, Rufy2, Ndst4
